Organism: Homo sapiens
Source: Human Phenotype Ontology gene annotations

Genes with this phenotype in their diseases (2):
- ATM (ATM serine/threonine kinase): ataxia telangiectasia (OMIM:208900)
- IRF2BP2 (interferon regulatory factor 2 binding protein 2): immunodeficiency, common variable, 14 (OMIM:617765)

Phenotype: Defective B cell differentiation
Reduced functionality of the process in which a precursor cell type acquires the specialized features of a B cell. A B cell is a lymphocyte of B lineage with the phenotype CD19-positive and capable of B cell mediated immunity.
Identifier: HP:0005357
Parent terms: is a Defective B cell activation
